microRNA set: Hnf4a
Species: Rattus norvegicus
Database: miEAA, TransmiR Transcription factors precursor

microRNAs (132):
rno-mir-872 rno-mir-126b rno-mir-21 rno-let-7b rno-mir-6333 rno-mir-349 rno-mir-148a rno-mir-106b rno-mir-186 rno-mir-212 rno-mir-6321 rno-mir-17-1 rno-mir-191b rno-mir-343 rno-mir-1956 rno-mir-218a-1 rno-mir-3568 rno-mir-99a rno-mir-30a rno-mir-6334 rno-mir-3064 rno-mir-511 rno-mir-497 rno-mir-3075 rno-mir-345
rno-mir-203b rno-mir-195 rno-mir-339 rno-mir-342 rno-mir-18a rno-mir-674 rno-mir-141 rno-mir-425 rno-mir-29c-2 rno-mir-29b-3 rno-mir-101b rno-mir-3556b-2 rno-mir-10b rno-mir-1949 rno-mir-219b rno-mir-423 rno-mir-678 rno-mir-19a rno-mir-101a rno-mir-192 rno-mir-3099 rno-mir-320 rno-mir-328b rno-let-7c-2 rno-mir-3583
rno-mir-7578 rno-mir-709 rno-mir-122 rno-mir-22 rno-mir-877 rno-let-7e rno-mir-3084a-2 rno-mir-19b-1 rno-mir-200c rno-mir-24-2 rno-mir-92a-1 rno-mir-16 rno-mir-3569 rno-mir-219a-2 rno-mir-153 rno-mir-194-1 rno-mir-125a rno-mir-3542-1 rno-mir-3120 rno-mir-23a rno-mir-762 rno-mir-210 rno-mir-3556b-1 rno-mir-664-2 rno-mir-129-2
rno-mir-193b rno-mir-7b rno-let-7c-1 rno-mir-802 rno-mir-3574 rno-mir-1306 rno-mir-93 rno-mir-652 rno-mir-191a rno-mir-27a rno-mir-336 rno-mir-361 rno-mir-3548 rno-mir-375 rno-mir-132 rno-mir-183 rno-mir-185 rno-mir-761 rno-mir-20a rno-mir-1199 rno-mir-107 rno-mir-378a rno-mir-219a-1 rno-mir-25 rno-mir-3547
rno-mir-3593 rno-mir-702 rno-mir-582 rno-mir-99b rno-mir-6326 rno-mir-3084a-4 rno-mir-6332 rno-mir-1247 rno-mir-1249 rno-mir-122b rno-mir-301a rno-mir-194-2 rno-mir-147 rno-mir-140 rno-mir-3541 rno-mir-3566 rno-mir-3542-2 rno-mir-632 rno-mir-15b rno-mir-326 rno-mir-6319-1 rno-mir-3573 rno-mir-149 rno-mir-26b rno-mir-6216
rno-mir-7a-1 rno-mir-484 rno-mir-96 rno-mir-874 rno-mir-184 rno-mir-1843a rno-mir-203a
